GO term: protein-arginine omega-N monomethyltransferase activity
Species: Sus scrofa
Database: Gene Ontology annotations
Description: Catalysis of the addition of a methyl group to either of the unmethylated terminal nitrogen atoms (also called omega nitrogen) in peptidyl-arginine to form an omega-N-G-monomethylated arginine residue. The reaction is S-adenosyl-L-methionine + [protein]-L-arginine = S-adenosyl-L-homocysteine + [protein]-Nomega-methyl-L-arginine.
Identifier: GO:0035241
Synonyms: protein arginine omega-N monomethylase activity
Parent terms: is a protein-arginine N-methyltransferase activity
Aspect: molecular function
Evidence codes: IBA biological aspect of ancestor; IEA electronic annotation

Genes annotated directly (4):
- PRMT8 (protein arginine methyltransferase 8): enables, IBA
- PRMT7 (protein arginine methyltransferase 7): enables, IEA
- PRMT6 (protein arginine methyltransferase 6): enables, IEA
- PRMT1 (protein arginine methyltransferase 1): enables, IBA
